Human betaherpesvirus 6 U12, GCR (gene: U12)
Homo sapiens, Enrichr library Virus-Host PPI P-HIPSTer 2020

Set type: human proteins that interact, or are predicted to interact, with a virus or viral protein
Resource: http://phipster.org/

Genes (51):
ADRB2, APP, ATM, BAG3, BRCA1, CCR5, CDK2, CTNNB1, CUL3, DRD3, EP300, ESR1, FN1, GRB2, GSK3B, HGS, HSPA4, HSPA5, HSPA8, MDM2, OPRD1, OPRL1, OR1F12P, OR2AG2, OR2J3,
OR2L2, OR2T35, OR4Q3, OR5AP2, OR5AR1, OR6C3, OR7C2, PSMD1, RAD23B, SFN, SH3GL2, SRC, STAT1, STAT3, TMEM98, TNNI1, TRIB3, UBC, UBD, VARS1, YWHAB, YWHAE, YWHAG, YWHAH, YWHAQ,
YWHAZ
